# Plasma cell surface signature (S3)

Organism: Homo sapiens
Source: Blood transcription modules (Li and others, 2014)

Genes (24):
- AMIGO3 (adhesion molecule with Ig like domain 3)
- CAV1 (caveolin 1)
- CCR10 (C-C motif chemokine receptor 10)
- CHRM1 (cholinergic receptor muscarinic 1)
- CLPTM1L (CLPTM1 like)
- DRD4 (dopamine receptor D4)
- GP1BB (glycoprotein Ib platelet subunit beta)
- GPR25 (G protein-coupled receptor 25)
- HM13 (histocompatibility minor 13)
- ICAM2 (intercellular adhesion molecule 2)
- KCNG2 (potassium voltage-gated channel modifier subfamily G member 2)
- KCNH1 (potassium voltage-gated channel subfamily H member 1)
- KCNN3 (potassium calcium-activated channel subfamily N member 3)
- KRTCAP2 (keratinocyte associated protein 2)
- PLPP2 (phospholipid phosphatase 2)
- SCARB2 (scavenger receptor class B member 2)
- SDC1 (syndecan 1)
- SLC16A14 (solute carrier family 16 member 14)
- SLC44A1 (solute carrier family 44 member 1)
- SLC5A4 (solute carrier family 5 member 4)
- TEK (TEK receptor tyrosine kinase)
- TMEM37 (transmembrane protein 37)
- TRAM2 (translocation associated membrane protein 2)
- TXNDC15 (thioredoxin domain containing 15)
